Organism: Homo sapiens
Source: ChEA3 tissue library, other lower GI
Content: genes co-expressed with the factor in samples of this tissue

Co-expressed genes (300):
ZYX, EFEMP2, BMP1, PDLIM7, EHD2, GPSM1, GPC1, KANK2, NLGN2, MEIS3, MRGPRF, SERPINH1, MXRA8, DBN1, MARVELD1, CBX6, HTRA1, LTBP3, BGN, ANGPTL2, SLC12A4, PLPPR2, ADGRA2, IQSEC1, ZCCHC24,
CD99L2, SCARF2, SDC3, COL6A2, PBXIP1, ADAMTS7, NCOR2, PIP5K1C, CDC42EP1, GLIS2, ANXA6, TUBB6, NAB2, BIN1, TSPAN9, AHDC1, COL6A1, SPON2, NOTCH3, CLIP3, PPP1R18, CTIF, MRC2, CAVIN1, SSC5D,
HIC1, TGFB1I1, RUSC2, OLFML3, SLC39A13, MFGE8, DLGAP4, COLGALT1, FKBP10, PLXNA1, PCOLCE, IGFBP4, EPHB4, NFIX, CIZ1, FHL3, ULK1, TEAD3, THY1, AP2M1, BCL9L, MYL9, PTMS, P3H3, HSPB6,
FSCN1, RASA3, SRF, TPM2, CD248, ARHGEF17, WIZ, NXN, VASN, CYB5R3, IFFO1, ZDHHC8, CLIP2, MMP2, PACS1, EFS, PLXND1, CRTAP, FBLN2, TSC22D4, EVI5L, EBF4, MAP7D1, PCDHGC3, HLX,
CIC, NCKAP5L, CALHM2, TEAD2, ABL1, FBLN1, SMTN, RARG, MEF2D, FBLIM1, MYADM, CNTNAP1, MEGF8, SHC1, ZMIZ1, ISLR, ITGB5, MXD4, SCARA3, ADGRE5, MLLT1, OAF, NUMBL, MYO9B, PSD,
BMERB1, NFATC4, ADAMTS2, LTBP4, PPP1R12C, APBB1, GRINA, BCORL1, GNA12, LAMB2, TFE3, RBPMS, ARHGEF40, COPZ2, SNX8, SLC16A2, COL5A1, GPR153, GLIPR2, RFTN1, RAB3IL1, PRKACA, RIPOR1, PXDN, LRP3,
ATN1, LIMS2, GLI2, FMOD, SYDE1, COL1A1, EMILIN1, SMARCD3, C1QTNF1, MAP1A, CNN2, C1QTNF5, PLD3, DCHS1, AGPAT1, SHISA5, SHISA4, DAPK3, C1QTNF6, MAN2B1, SLC4A3, DCTN1, ROR2, DCTD, HCFC1,
GAA, AP2A1, ADAMTSL4, TGFB1, PKD1, SH3PXD2B, IGFBP6, RTL8C, SNPH, MRTFA, PDGFRB, KCTD2, TMEM109, CAV1, PRRC2A, LY6E, NECTIN2, CD276, OSBPL5, CHPF2, CDC25B, NRXN2, ZBTB4, RIN3, ENG,
ERF, KIF26A, GYPC, SOX12, SEPTIN5, SNX33, CORO2B, PDLIM1, AARS1, ZNF358, HAND2, SORBS3, TP53I11, DVL2, CTSK, SETD1B, TNXB, LGALS3BP, B4GALT2, TRAF7, LRRC8A, DENND2B, TSPAN4, RTL5, ASIC1,
TSKU, SLC22A17, GNAI2, CLSTN1, STMN3, MAP4, TCF3, KCTD17, TLE2, FBLN5, ZNF469, VEGFB, POMGNT2, TCF7L1, LOXL1, OTUD5, CARM1, DLG4, RIC8A, FGD1, GDPD5, COTL1, TBX2, H6PD, SLC9A1,
MTSS2, RHBDF1, PODN, NRSN2, TMEM200B, CD99, RCN3, CAMKK1, FHOD1, CDIP1, KIF7, EFHD1, MXRA7, PPRC1, KRABD3, LRP1, PLAT, ADCY3, PCGF2, LZTS2, SLC1A5, SRPX, PRR12, ZNF853, ZFAND3,
DTX3, MFAP4, FNDC4, PTPN23, GRIN2D, SZRD1, ZNF362, CHST14, ARHGEF25, POLR2A, UBE2I, C11orf68, EPHB6, GNAO1, ARHGEF2, LYNX1, PI4K2A, ARHGAP23, ACTN1, DAGLA, STRA6, GPR161, CSNK1G2, ARHGAP1, PLPP1

Transcription factor: AEBP1 (AE binding protein 1)
